# Schwann cell microvillus

Organism: Homo sapiens
Source: Enrichr library Jensen COMPARTMENTS
Set type: proteins located in a subcellular compartment
Resource: http://compartments.jensenlab.org/

Genes (13):
BMP1 EDA EZR FURIN GLDN MARCHF7 MSN NFASC NRCAM PRX RDX SDC3 XK
